Gene list: dismutase
Organism: Homo sapiens
Source: Harmonizome dataset GeneRIF Biological Term Annotations
Set type: biological term
Association: gene-biological term associations from literature-supported statements describing functions of genes
Measurement: association by literature curation

Genes (64):
- CCS (copper chaperone for superoxide dismutase)
- MMP2 (matrix metallopeptidase 2)
- MIR212 (microRNA 212)
- PON1 (paraoxonase 1)
- LGALS7 (galectin 7)
- APOE (apolipoprotein E)
- STUB1 (STIP1 homology and U-box containing protein 1)
- CD207 (CD207 molecule)
- NOS2 (nitric oxide synthase 2)
- GSTM1 (glutathione S-transferase mu 1)
- SP1 (Sp1 transcription factor)
- MMP9 (matrix metallopeptidase 9)
- RNF19A (ring finger protein 19A, RBR E3 ubiquitin protein ligase)
- BCL2 (BCL2 apoptosis regulator)
- SOD2 (superoxide dismutase 2)
- CYP1A1 (cytochrome P450 family 1 subfamily A member 1)
- NOS1 (nitric oxide synthase 1)
- CEBPA (CCAAT enhancer binding protein alpha)
- PTGS2 (prostaglandin-endoperoxide synthase 2)
- ALS2 (alsin Rho guanine nucleotide exchange factor ALS2)
- RELA (RELA proto-oncogene, NF-kB subunit)
- PTEN (phosphatase and tensin homolog)
- GSR (glutathione-disulfide reductase)
- CCN6 (cellular communication network factor 6)
- NQO1 (NAD(P)H quinone dehydrogenase 1)
- FGF2 (fibroblast growth factor 2)
- IFNG (interferon gamma)
- XIAP (X-linked inhibitor of apoptosis)
- APP (amyloid beta precursor protein)
- SRR (serine racemase)
- COX17 (cytochrome c oxidase copper chaperone COX17)
- ATOX1 (antioxidant 1 copper chaperone)
- SIRT1 (sirtuin 1)
- COQ10A (coenzyme Q10A)
- SDHA (succinate dehydrogenase complex flavoprotein subunit A)
- TNF (tumor necrosis factor)
- JUN (Jun proto-oncogene, AP-1 transcription factor subunit)
- CALR (calreticulin)
- NFKBIB (NFKB inhibitor beta)
- CAT (catalase)
- CYP1B1 (cytochrome P450 family 1 subfamily B member 1)
- SOX10 (SRY-box transcription factor 10)
- PRNP (prion protein (Kanno blood group))
- MAPK8 (mitogen-activated protein kinase 8)
- SOD1 (superoxide dismutase 1)
- CFL1 (cofilin 1)
- PRKN (parkin RBR E3 ubiquitin protein ligase)
- CEBPD (CCAAT enhancer binding protein delta)
- COQ7 (coenzyme Q7, hydroxylase)
- NFKB1 (nuclear factor kappa B subunit 1)
- G6PD (glucose-6-phosphate dehydrogenase)
- TP53 (tumor protein p53)
- HSPB1 (heat shock protein family B (small) member 1)
- IL1RN (interleukin 1 receptor antagonist)
- HLA-DRA (major histocompatibility complex, class II, DR alpha)
- SDC1 (syndecan 1)
- GPX1 (glutathione peroxidase 1)
- PPARG (peroxisome proliferator activated receptor gamma)
- PRKCB (protein kinase C beta)
- SOD3 (superoxide dismutase 3)
- FURIN (furin, paired basic amino acid cleaving enzyme)
- RGN (regucalcin)
- PARK7 (Parkinsonism associated deglycase)
- IGFBP7 (insulin like growth factor binding protein 7)
